# Rac guanyl-nucleotide exchange factor activity

Organism: Homo sapiens
Source: miEAA, miRPathDB GO Molecular function mature

microRNAs (3):
- hsa-miR-3173-5p
- hsa-miR-34a-5p
- hsa-miR-6799-3p
